# Australian bat lyssavirus glycoprotein (gene: G)

Organism: Homo sapiens
Source: Enrichr library Virus-Host PPI P-HIPSTer 2020
Set type: human proteins that interact, or are predicted to interact, with a virus or viral protein
Resource: http://phipster.org/

Genes (15):
- GRB2 (growth factor receptor bound protein 2)
- YWHAQ (tyrosine 3-monooxygenase/tryptophan 5-monooxygenase activation protein theta)
- ITGA4 (integrin subunit alpha 4)
- YWHAE (tyrosine 3-monooxygenase/tryptophan 5-monooxygenase activation protein epsilon)
- YWHAZ (tyrosine 3-monooxygenase/tryptophan 5-monooxygenase activation protein zeta)
- SFN (stratifin)
- YWHAG (tyrosine 3-monooxygenase/tryptophan 5-monooxygenase activation protein gamma)
- STAT3 (signal transducer and activator of transcription 3)
- SRC (SRC proto-oncogene, non-receptor tyrosine kinase)
- BRCA1 (BRCA1 DNA repair associated)
- CTNNB1 (catenin beta 1)
- STAT1 (signal transducer and activator of transcription 1)
- YWHAH (tyrosine 3-monooxygenase/tryptophan 5-monooxygenase activation protein eta)
- ATM (ATM serine/threonine kinase)
- YWHAB (tyrosine 3-monooxygenase/tryptophan 5-monooxygenase activation protein beta)
